CARS2 (Homo sapiens): relations recorded in curated interaction databases

CARS2 interacts with AARS2 (BioGRID) [PMID 34079125]; ACAD9 (BioGRID) [PMID 32877691]; ANXA1 (BioGRID) [PMID 31536960]; AUH (BioGRID) [PMID 32877691]; AURKAIP1 (IntAct/BioGRID) [PMID 29568061]; BPHL (BioGRID) [PMID 31536960]; C1QBP (BioGRID) [PMID 32877691]; C8orf82 (BioGRID) [PMID 32877691]; CAPN1 (IntAct/BioGRID) [PMID 26496610]; CFL1 (BioGRID) [PMID 31536960]; CLPP (IntAct/BioGRID) [PMID 26058080, 31056398, 32628020]; COCH (BioGRID) [PMID 33961781]; COX8A (BioGRID) [PMID 34079125]; CS (BioGRID) [PMID 32877691, 34079125]; DDX28 (BioGRID) [PMID 32877691]; DHX30 (BioGRID) [PMID 32877691]; EFTUD2 (BioGRID) [PMID 28515276]; EGFR (BioGRID) [PMID 24797263]; EXD2 (BioGRID) [PMID 32877691]; FABP3 (BioGRID) [PMID 31536960]; FASTKD2 (BioGRID) [PMID 32877691]; FASTKD5 (BioGRID) [PMID 32877691]; GABARAP (IntAct) [PMID 37219487]; GABARAPL1 (IntAct) [PMID 37219487]; GABARAPL2 (IntAct) [PMID 37219487].
CARS2 interacts with GATD3 (BioGRID) [PMID 32877691]; GFM1 (BioGRID) [PMID 32877691]; GRSF1 (BioGRID) [PMID 29395067, 32877691]; HSCB (BioGRID) [PMID 33957083]; HSD17B4 (BioGRID) [PMID 31536960]; HSPD1 (IntAct/BioGRID) [PMID 29568061]; IMMP2L (IntAct/BioGRID) [PMID 31617661]; KCNK3 (IntAct) [PMID 36012204]; LONP1 (BioGRID) [PMID 32877691]; LRPPRC (BioGRID) [PMID 32877691]; LYPD2 (BioGRID) [PMID 33961781]; MAP1LC3A (IntAct) [PMID 37219487]; MAP1LC3B (BioGRID) [PMID 33545068]; MAPT (BioGRID) [PMID 36634849]; MCUB (BioGRID) [PMID 32877691]; MCUR1 (BioGRID) [PMID 32877691]; MDH2 (BioGRID) [PMID 31536960, 32877691]; METTL15 (BioGRID) [PMID 32877691]; METTL17 (BioGRID) [PMID 32877691]; MGST3 (IntAct) [PMID 29568061]; MRM1 (BioGRID) [PMID 29568061]; MRPL11 (BioGRID) [PMID 32877691]; MRPL18 (BioGRID) [PMID 33961781]; MRPL58 (BioGRID) [PMID 32877691]; MRPS12 (BioGRID) [PMID 32877691].
CARS2 interacts with MRPS26 (BioGRID) [PMID 32877691]; MRRF (BioGRID) [PMID 32877691]; MTERF3 (BioGRID) [PMID 32877691]; MTG2 (BioGRID) [PMID 32877691]; MTIF2 (BioGRID) [PMID 32877691]; MTIF3 (BioGRID) [PMID 32877691]; MTNAP1 (BioGRID) [PMID 32877691]; MTRES1 (BioGRID) [PMID 32877691]; MTRF1 (BioGRID) [PMID 32877691]; MTRF1L (BioGRID) [PMID 32877691]; MTRFR (BioGRID) [PMID 32877691]; OGT (BioGRID) [PMID 32994395]; OXLD1 (IntAct/BioGRID) [PMID 26186194, 28514442, 33961781]; PDHA1 (BioGRID) [PMID 34079125]; PDK1 (IntAct/BioGRID) [PMID 29568061]; PLEKHA4 (BioGRID) [PMID 31091453]; PMPCA (BioGRID) [PMID 32877691]; PMPCB (BioGRID) [PMID 32877691]; PNMA8A (IntAct/BioGRID) [PMID 30021884]; PPIA (BioGRID) [PMID 31536960]; PRKN (BioGRID) [PMID 35256949, 35509820]; PTRHD1 (BioGRID) [PMID 31536960]; RGCC (IntAct/BioGRID) [PMID 26186194, 28514442, 33961781]; RHOG (BioGRID) [PMID 31871319]; RIPK4 (IntAct) [PMID 35914814].
CARS2 interacts with RPUSD3 (BioGRID) [PMID 32877691]; SLC25A12 (BioGRID) [PMID 32877691]; SLIRP (BioGRID) [PMID 32877691]; SPG11 (IntAct); SSBP1 (BioGRID) [PMID 32877691]; TACO1 (BioGRID) [PMID 32877691]; TBRG4 (BioGRID) [PMID 32877691]; TCEAL9 (BioGRID) [PMID 33961781]; TFAM (BioGRID) [PMID 32877691]; TIMM8A (BioGRID) [PMID 31536960]; TMEM70 (BioGRID) [PMID 32877691]; TRAP1 (BioGRID) [PMID 34079125]; TRIM67 (BioGRID) [PMID 36215168]; TRMT10C (IntAct) [PMID 18984158]; TRMT61B (IntAct/BioGRID) [PMID 28514442, 29568061, 33961781]; TRUB2 (BioGRID) [PMID 32877691]; TSFM (BioGRID) [PMID 31536960, 32877691]; TUFM (BioGRID) [PMID 32877691]; ZFP36L2 (BioGRID) [PMID 29449217]; ZRANB1 (BioGRID) [PMID 35944360].